Organism: Macaca mulatta
Source: Gene Ontology annotations
Aspect: cellular component
Evidence codes: IEA electronic annotation

Genes annotated directly (1):
- JUP (junction plakoglobin): part of, IEA

GO term: gamma-catenin-TCF7L2 complex
A protein complex that contains gamma-catenin and TCF7L2 (TCF4), binds to the TCF DNA motif within a promoter element, and is involved in the regulation of WNT target gene transcription.
Identifier: GO:0071665
Synonyms: gamma-catenin-TCF4 complex; plakoglobin-TCF4 complex
Parent terms: is a catenin-TCF7L2 complex
